Organism: Homo sapiens
Source: Enrichr library DSigDB
Set type: genes related to a drug: targets, kinase assay hits, perturbation signatures and literature links
Resource: http://tanlab.ucdenver.edu/DSigDB/DSigDBv1.0/

Genes (41):
AGER, AHR, ALPI, ARNT, BAX, BCL2, CASP3, CAT, CBR1, CCL2, CXCL10, CXCL8, CYP1A1, CYP1B1, DLD, EGFR, EIF4H, ESR1, GAA, GFER, GSK3B, GSR, IFNG, IGF1R, IL1B,
IL6, IRS1, JUN, KDM4E, MAPK1, MAPK3, MPI, NFKBIA, PABPC1, POLB, POLK, PTGS2, RELA, TGFA, TNF, VEGFA

Gene set: RUTIN CTD 00006712
